Organism: Homo sapiens
Source: Probes & Drugs

Targets (16):
- GABRG1 (gamma-aminobutyric acid type A receptor subunit gamma1): biochemical pActivity 6.32
- GABRQ (gamma-aminobutyric acid type A receptor subunit theta): biochemical pActivity 6.32
- GABRP (gamma-aminobutyric acid type A receptor subunit pi): biochemical pActivity 6.32
- GABRB1 (gamma-aminobutyric acid type A receptor subunit beta1): biochemical pActivity 6.32
- GABRG3 (gamma-aminobutyric acid type A receptor subunit gamma3): biochemical pActivity 6.32
- GABRE (gamma-aminobutyric acid type A receptor subunit epsilon): biochemical pActivity 6.32
- GABRD (gamma-aminobutyric acid type A receptor subunit delta): biochemical pActivity 6.32
- GABRA3 (gamma-aminobutyric acid type A receptor subunit alpha3): biochemical pActivity 6.32
- GABRA4 (gamma-aminobutyric acid type A receptor subunit alpha4): biochemical pActivity 6.32
- GABRG2 (gamma-aminobutyric acid type A receptor subunit gamma2): biochemical pActivity 6.32
- GABRA5 (gamma-aminobutyric acid type A receptor subunit alpha5): biochemical pActivity 6.32
- GABRB2 (gamma-aminobutyric acid type A receptor subunit beta2): biochemical pActivity 6.32
- GABRA1 (gamma-aminobutyric acid type A receptor subunit alpha1): biochemical pActivity 6.32
- GABRB3 (gamma-aminobutyric acid type A receptor subunit beta3): biochemical pActivity 6.32
- GABRA6 (gamma-aminobutyric acid type A receptor subunit alpha6): biochemical pActivity 6.32
- GABRA2 (gamma-aminobutyric acid type A receptor subunit alpha2): biochemical pActivity 6.32

Compound: PD180681
